Organism: Rattus norvegicus
Source: Rat Genome Database Pathway Ontology annotations
Evidence codes: IDA direct assay; IEA electronic annotation; IMP mutant phenotype; ISO sequence orthology; ISS sequence or structural similarity; TAS traceable author statement

Genes annotated directly (21):
- Apoh (apolipoprotein H): ISS PMID:15507263
- F10 (coagulation factor X): IDA PMID:10048754; IEA from KEGG; ISO PMID:12356487; 2 more
- F11 (coagulation factor XI): IDA PMID:10048754; ISO PMID:12787532; ISO PMID:26018600
- F12 (coagulation factor XII): IDA PMID:10048754; IEA from KEGG; ISO PMID:12787532; 1 more
- F13a1 (coagulation factor XIII A1 chain): IEA from KEGG; ISO PMID:16102057
- F13b (coagulation factor XIII B chain): IEA from KEGG; ISO PMID:16102057
- F2 (coagulation factor II, thrombin): IDA PMID:10048754; TAS PMID:15975137; IEA from KEGG; 2 more
- F3 (coagulation factor III, tissue factor): IEA from KEGG; ISO PMID:12787532; ISO PMID:26018600
- F5 (coagulation factor V): IDA PMID:10048754; IEA from KEGG; ISO PMID:12787532; 2 more
- F7 (coagulation factor VII): IDA PMID:10048754; IEA from KEGG; ISO PMID:12356487; 2 more
- F8 (coagulation factor VIII): IDA PMID:10048754; IMP PMID:2513867; IEA from KEGG; 2 more
- F9 (coagulation factor IX): IDA PMID:10048754; IEA from KEGG; ISO PMID:12356487; 2 more
- Fga (fibrinogen alpha chain): IEA from KEGG; ISO PMID:16102057
- Fgb (fibrinogen beta chain): IEA from KEGG; ISO PMID:16102057
- Fgg (fibrinogen gamma chain): IEA from KEGG; ISO PMID:16102057
- Proc (protein C, inactivator of coagulation factors Va and VIIIa): IEA from KEGG; ISO PMID:12787532
- Proz (protein Z, vitamin K-dependent plasma glycoprotein): ISO PMID:23690629
- Serpina10 (serpin family A member 10): ISO PMID:23690629
- Serpinc1 (serpin family C member 1): IEA from KEGG; ISO PMID:12787532
- Serping1 (serpin family G member 1): IEA from KEGG; ISO PMID:12787532; ISO PMID:26018600
- Tfpi (tissue factor pathway inhibitor): IEA from KEGG; ISO PMID:12787532; ISO PMID:26018600

Genes annotated directly: IEA from KEGG (52):
C1r, C6, Serpina5, C3, C8g, Thbd, C5ar1, Plg, Cpb2, C7, Cd46, Mbl2, C2, Cr1l, C1qb, Bdkrb2, Serpind1, Serpine1, Cd59b, Cfi, Cd55, C8a, Cr2, C4b, Kng2,
Kng2l1, Mbl1, C1s, Plat, Pros1, C4bpb, Cfh, Plaur, C4bpa, Cfb, C1qa, C5, F2r, Serpina1, Bdkrb1, Vwf, Masp2, C1qc, A2m, Plau, C9, Serpinf2, C3ar1, Klkb1, Masp1,
C8b, Cfd

Pathway: coagulation cascade pathway
The coagulation cascade is the series of events proceeding via the tissue factor (extrinsic) or the contact activation (intrinsic) pathway and converging in the formation of fibrin clots. Several anticoagulation systems are in place to modulate the pathway. The coagulation cascade and the complement pathway of immune responses are connected in a cross talk.
Identifier: PW:0000474
Parent terms: part of hemostasis pathway
